GO Biological Process Annotations 2023
Organism: Homo sapiens
Source: Harmonizome
curated annotations of genes with biological processes

glyoxylate metabolic process: AGXT, AGXT2, GRHPR, HOGA1, HYI, MGAT4A
  The chemical reactions and pathways involving glyoxylate, the anion of glyoxylic acid, HOC-COOH. (Gene Ontology, GO_0046487)
peptidyl-lysine deglycation: PARK7
visceral muscle development: MYH6
  The process whose specific outcome is the progression of the visceral muscle over time, from its formation to the mature structure. (Gene Ontology, GO_0007522)
regulation of muscle cell apoptotic process: ALOX12, SIRT1, ZC3H12A
  Any process that modulates the rate or frequency of muscle cell apoptotic process, a form of programmed cell death induced by external or internal signals that trigger the activity of proteolytic caspases whose actions dismantle a muscle cell and result in its death. (Gene Ontology, GO_0010660)
thyroid hormone mediated signaling pathway: MED1, THRA, THRB
  A series of molecular signals mediated by the detection of a thyroid hormone. (Gene Ontology, GO_0002154)
regulation of nucleotide metabolic process: CDA, LACC1
  Any process that modulates the frequency, rate or extent of the chemical reactions and pathways involving nucleotides. (Gene Ontology, GO_0006140)
resolution of recombination intermediates: BLM, GEN1, RMI1, RMI2, TOP3A, XRCC3
  The cleavage and rejoining of intermediates, such as Holliday junctions, formed during DNA recombination to produce two intact molecules in which genetic material has been exchanged. (Gene Ontology, GO_0071139)
UTP biosynthetic process: CAD
  The chemical reactions and pathways resulting in the formation of UTP, uridine (5'-)triphosphate. (Gene Ontology, GO_0006228)
peptidyl-lysine propionylation: EP300
cellular response to dithiothreitol: GDF1
  Any process that results in a change in state or activity of a cell (in terms of movement, secretion, enzyme production, gene expression, etc.) as a result of a dithiothreitol stimulus. (Gene Ontology, GO_0072721)
putrescine biosynthetic process from arginine: AGMAT
  The chemical reactions and pathways resulting in the formation of putrescine, 1,4-diaminobutane, from other compounds, including arginine. (Gene Ontology, GO_0033388)
positive regulation of metallopeptidase activity: CLDN3, CLDN4, DDRGK1, MBL2, STAT3
regulation of ectodermal cell fate specification: FZD7
  Any process that mediates the specification of a cell into an ectoderm cell. (Gene Ontology, GO_0042665)
leukotriene signaling pathway: RGS1
positive regulation of ovulation: INHBA, INHBB
  Any process that activates or increases the frequency, rate or extent of ovulation, the release of a mature ovum/oocyte from an ovary. (Gene Ontology, GO_0060279)
establishment of pigment granule localization: BBS7, MKKS, RAB17, SHROOM2
  The directed movement of a pigment granule to a specific location. (Gene Ontology, GO_0051905)
sphingolipid translocation: ABCA2, ABCB1, ABCB4, ABCC1
amino acid biosynthetic process: ALDH1A1, GAD1, GAD2, PAH, SLC38A1
  The chemical reactions and pathways resulting in the formation of amino acids, organic acids containing one or more amino substituents. (Gene Ontology, GO_0008652)
peptide stabilization: TAPBP
  Any process involved in maintaining the structure and integrity of a peptide and preventing it from being degraded. (Gene Ontology, GO_0050822)
regulation of cohesin loading: WAPL
  Any process that modulates the frequency, rate or extent of a process in which a cohesin complex is transported to, or maintained at, a part of a chromosome that is organized into chromatin. (Gene Ontology, GO_0071922)
regulation of NAD metabolic process: ACMSD, MACROH2A1
target-directed miRNA degradation: ELOB, ELOC, ZSWIM8
dAMP salvage: DGUOK
macrophage apoptotic process: CTSL, IRF3, PLEKHO2
  Any apoptotic process in a macrophage, a mononuclear phagocyte present in a variety of tissues. (Gene Ontology, GO_0071888)
regulation of cardiac muscle myoblast proliferation: ATF2, GATA6, MEIS2
aromatic amino acid metabolic process: ATP7A, IYD, KYNU, THAP4
  The chemical reactions and pathways involving aromatic amino acid family, amino acids with aromatic ring (phenylalanine, tyrosine, tryptophan). (Gene Ontology, GO_0009072)
positive regulation of L-dopa decarboxylase activity: PARK7
  Any process that activates or increases the frequency, rate or extent of L-dopa decarboxylase activity. (Gene Ontology, GO_1903200)
regulation of cardiac ventricle development: BMPR1A
enteric smooth muscle cell differentiation: EDNRB
  The process in which a relatively unspecialized cell acquires specialized features of a smooth muscle cell of the intestine. (Gene Ontology, GO_0035645)
purine deoxyribonucleoside monophosphate catabolic process: NT5C1A, PNP
